# negative regulation of ubiquitin protein ligase activity

Organism: Mus musculus
Source: Gene Ontology annotations
Aspect: biological process
Evidence codes: ISO sequence orthology; ISS sequence or structural similarity

Any process that stops, prevents or reduces the frequency, rate or extent of ubiquitin protein ligase activity.

Genes annotated directly (4):
- Mad2l1 (MAD2 mitotic arrest deficient-like 1): involved in, ISO
- Usp44 (ubiquitin specific peptidase 44): involved in, ISO
- Mad2l2 (MAD2 mitotic arrest deficient-like 2): involved in, ISS; ISO
- Fbxo5 (F-box protein 5): involved in, ISS (happens during mitotic cell cycle); ISS; ISO

Identifier: GO:1904667
Synonyms: down regulation of protein ubiquitination activity; down regulation of ubiquitin ligase activity; down regulation of ubiquitin protein ligase activity; down-regulation of protein ubiquitination activity; down-regulation of ubiquitin ligase activity; down-regulation of ubiquitin protein ligase activity
Parent terms: is a negative regulation of ubiquitin-protein transferase activity; is a regulation of ubiquitin protein ligase activity
